# pulmonary tuberculosis

Organism: Danio rerio
Source: Alliance of Genome Resources disease annotations
Evidence codes: IEA electronic annotation

A tuberculosis that is a contagious disease located in lungs. The infection has symptom fever, has symptom cough, has symptom difficulty in breathing, has symptom inflammatory infiltrations, has symptom formation of tubercles, has symptom caseation, has symptom pleural effusion, and has symptom fibrosis.

Associated genes (127):
- marco (macrophage receptor with collagenous structure): implicated via orthology, IEA based on MARCO (Hsa)
- chia.2 (chitinase, acidic.2): marker via orthology, IEA based on CHIT1 (Hsa)
- ada2a (adenosine deaminase 2a): marker via orthology, IEA based on ADA2 (Hsa)
- c3a.4 (complement C3a, tandem duplicate 4): marker via orthology, IEA based on C3 (Hsa)
- ifng1 (interferon gamma 1): implicated via orthology, IEA based on IFNG (Hsa)
- irak1 (interleukin 1 receptor associated kinase 1): implicated via orthology, IEA based on IRAK1 (Hsa)
- cyba (cytochrome b-245 alpha chain): implicated via orthology, IEA based on CYBA (Hsa)
- mhc2dgb (major histocompatibility complex class II DGB gene): implicated via orthology, IEA based on HLA-DQB1 (Hsa), HLA-DRB1 (Hsa); IEA based on HLA-DQB1 (Hsa); IEA based on HLA-DPB1 (Hsa), HLA-DQB1 (Hsa), HLA-DRB1 (Hsa)
- hbl2 (hexose-binding lectin 2): implicated via orthology, IEA based on MBL2 (Hsa)
- ccl38.6 (chemokine (C-C motif) ligand 38, duplicate 6): implicated via orthology, IEA based on CCL2 (Hsa)
- ccl35.1 (chemokine (C-C motif) ligand 35, duplicate 1): implicated via orthology, IEA based on CCL5 (Hsa) | marker via orthology, IEA based on CCL5 (Hsa)
- tlr1 (toll-like receptor 1): implicated via orthology, IEA based on TLR1 (Hsa), TLR10 (Hsa), TLR6 (Hsa) | marker via orthology, IEA based on TLR1 (Hsa)
- itih3b.2 (inter-alpha-trypsin inhibitor heavy chain 3b, tandem duplicate 2): marker via orthology, IEA based on ITIH4 (Hsa)
- ccl38.1 (chemokine (C-C motif) ligand 38, duplicate 1): implicated via orthology, IEA based on CCL2 (Hsa)
- ccr2 (C-C motif chemokine receptor 2): marker via orthology, IEA based on CCR5 (Hsa)
- cxcl8a (C-X-C motif chemokine ligand 8a): marker via orthology, IEA based on CXCL8 (Hsa)
- si:dkey-78a14.5 (si:dkey-78a14.5): implicated via orthology, IEA based on NAT2 (Hsa)
- il17a/f1 (interleukin 17a/f1): implicated via orthology, IEA based on IL17A (Hsa), IL17F (Hsa)
- mhc1laa (major histocompatibility complex class I LAA): implicated via orthology, IEA based on CD1D (Hsa)
- gstm.2 (glutathione S-transferase mu tandem duplicate 2): implicated via orthology, IEA based on GSTM1 (Hsa)
- gbe1a (1,4-alpha-glucan branching enzyme 1a): implicated via orthology, IEA based on GBE1 (Hsa)
- ada (adenosine deaminase): marker via orthology, IEA based on ADA (Hsa)
- zgc:174904 (zgc:174904): implicated via orthology, IEA based on CD209 (Hsa), CLEC4M (Hsa)
- nod2 (nucleotide-binding oligomerization domain containing 2): implicated via orthology, IEA based on NOD2 (Hsa)
- abcb4 (ATP binding cassette subfamily B member 4): implicated via orthology, IEA based on ABCB1 (Hsa)
- c3b.1 (complement C3b, tandem duplicate 1): marker via orthology, IEA based on C3 (Hsa)
- nos2a (nitric oxide synthase 2a, inducible): implicated via orthology, IEA based on NOS2 (Hsa)
- dusp14 (dual specificity phosphatase 14): implicated via orthology, IEA based on DUSP14 (Hsa)
- mhc1lca (major histocompatibility complex class I LCA): implicated via orthology, IEA based on CD1D (Hsa)
- il13 (interleukin 13): marker via orthology, IEA based on IL13 (Hsa)
- il1fma (interleukin-1 family member A): marker via orthology, IEA based on IL1RN (Hsa) | implicated via orthology, IEA based on IL1RN (Hsa)
- cxcl8b.1 (C-X-C motif chemokine ligand 8b, tandem duplicate 1): marker via orthology, IEA based on CXCL8 (Hsa)
- nos2b (nitric oxide synthase 2b, inducible): implicated via orthology, IEA based on NOS2 (Hsa)
- atf3 (activating transcription factor 3): marker via orthology, IEA based on ATF3 (Hsa)
- il15 (interleukin 15): marker via orthology, IEA based on IL15 (Hsa)
- ifngr1l (interferon gamma receptor 1-like): implicated via orthology, IEA based on IFNGR1 (Hsa)
- cd40lg (CD40 ligand): implicated via orthology, IEA based on CD40LG (Hsa)
- havcr2 (hepatitis A virus cellular receptor 2): marker via orthology, IEA based on HAVCR2 (Hsa)
- gstm.1 (glutathione S-transferase mu, tandem duplicate 1): implicated via orthology, IEA based on GSTM1 (Hsa)
- il1b (interleukin 1, beta): implicated via orthology, IEA based on IL1B (Hsa) | marker via orthology, IEA based on IL1B (Hsa)
- crp4 (C-reactive protein 4): marker via orthology, IEA based on CRP (Hsa)
- c3b.2 (complement C3b, tandem duplicate 2): marker via orthology, IEA based on C3 (Hsa)
- tlr8b (toll-like receptor 8b): implicated via orthology, IEA based on TLR8 (Hsa)
- zgc:101040 (zgc:101040): implicated via orthology, IEA based on NAT2 (Hsa)
- jun (Jun proto-oncogene, AP-1 transcription factor subunit): implicated via orthology, IEA based on JUN (Hsa)
- tnfa (tumor necrosis factor a (TNF superfamily, member 2)): implicated via orthology, IEA based on TNF (Hsa); IEA based on LTA (Hsa), TNF (Hsa)
- cyp27b1 (cytochrome P450 family 27 subfamily B member 1): implicated via orthology, IEA based on CYP27B1 (Hsa)
- chia.5 (chitinase, acidic.5): marker via orthology, IEA based on CHIT1 (Hsa)
- vdrb (vitamin D receptor b): implicated via orthology, IEA based on VDR (Hsa)
- mbl2 (mannose binding lectin 2): implicated via orthology, IEA based on MBL2 (Hsa)
- crp7 (C-reactive protein 7): marker via orthology, IEA based on CRP (Hsa)
- mhc1lfa (major histocompatibility complex class I LFA): implicated via orthology, IEA based on CD1D (Hsa)
- vdra (vitamin D receptor a): implicated via orthology, IEA based on VDR (Hsa)
- mhc2dcb (major histocompatibility complex class II DCB gene): implicated via orthology, IEA based on HLA-DPB1 (Hsa), HLA-DQB1 (Hsa), HLA-DRB1 (Hsa); IEA based on HLA-DQB1 (Hsa), HLA-DRB1 (Hsa); IEA based on HLA-DQB1 (Hsa)
- hbl4 (hexose-binding lectin 4): implicated via orthology, IEA based on MBL2 (Hsa)
- il12rb1 (interleukin 12 receptor subunit beta 1): implicated via orthology, IEA based on IL12RB1 (Hsa)
- tap2c (transporter associated with antigen processing, subunit type c): implicated via orthology, IEA based on TAP2 (Hsa)
- il23r (interleukin 23 receptor): implicated via orthology, IEA based on IL23R (Hsa)
- nfkbiab (nuclear factor of kappa light polypeptide gene enhancer in B-cells inhibitor, alpha b): marker via orthology, IEA based on NFKBIA (Hsa)
- egfra (epidermal growth factor receptor a (erythroblastic leukemia viral (v-erb-b) oncogene homolog, avian)): implicated via orthology, IEA based on EGFR (Hsa)
- tap2a (transporter associated with antigen processing, subunit type a): implicated via orthology, IEA based on TAP2 (Hsa)
- cd86 (CD86 molecule): marker via orthology, IEA based on CD86 (Hsa)
- crp6 (C-reactive protein 6): marker via orthology, IEA based on CRP (Hsa)
- gstt1a (glutathione S-transferase theta 1a): implicated via orthology, IEA based on GSTT1 (Hsa)
- mhc2dab (major histocompatibility complex class II DAB gene): implicated via orthology, IEA based on HLA-DQB1 (Hsa); IEA based on HLA-DPB1 (Hsa), HLA-DQB1 (Hsa), HLA-DRB1 (Hsa); IEA based on HLA-DQB1 (Hsa), HLA-DRB1 (Hsa)
- c3a.2 (complement C3a, tandem duplicate 2): marker via orthology, IEA based on C3 (Hsa)
- si:dkeyp-30d6.2 (si:dkeyp-30d6.2): marker via orthology, IEA based on GBP5 (Hsa)
- lta (lymphotoxin alpha (TNF superfamily, member 1)): implicated via orthology, IEA based on LTA (Hsa)
- mhc1lea (major histocompatibility complex class I LEA): implicated via orthology, IEA based on CD1D (Hsa)
- tnfb (tumor necrosis factor b (TNF superfamily, member 2)): implicated via orthology, IEA based on TNF (Hsa); IEA based on LTA (Hsa), TNF (Hsa)
- si:rp71-1f1.5 (si:rp71-1f1.5): implicated via orthology, IEA based on NAT2 (Hsa)
- chia.1 (chitinase, acidic.1): marker via orthology, IEA based on CHIT1 (Hsa)
- ccr11.1 (chemokine (C-C motif) receptor 11.1): marker via orthology, IEA based on CCR5 (Hsa)
- mif (macrophage migration inhibitory factor): implicated via orthology, IEA based on MIF (Hsa)
- crp3 (C-reactive protein 3): marker via orthology, IEA based on CRP (Hsa)
- il6 (interleukin 6 (interferon, beta 2)): marker via orthology, IEA based on IL6 (Hsa)
- il4r.1 (interleukin 4 receptor, tandem duplicate 1): marker via orthology, IEA based on IL4R (Hsa)
- apcs (amyloid P component, serum): marker via orthology, IEA based on CRP (Hsa)
- tlr4ba (toll-like receptor 4b, duplicate a): implicated via orthology, IEA based on TLR4 (Hsa) | marker via orthology, IEA based on TLR4 (Hsa)
- il6r (interleukin 6 receptor): marker via orthology, IEA based on IL6R (Hsa)
- tap1 (transporter 1, ATP-binding cassette, sub-family B (MDR/TAP)): implicated via orthology, IEA based on TAP1 (Hsa)
- chia.4 (chitinase, acidic.4): marker via orthology, IEA based on CHIT1 (Hsa)
- gstt1b (glutathione S-transferase theta 1b): implicated via orthology, IEA based on GSTT1 (Hsa)
- alox5b.3 (arachidonate 5-lipoxygenase b, tandem duplicate 3): implicated via orthology, IEA based on ALOX5 (Hsa)
- ptpn22 (protein tyrosine phosphatase non-receptor type 22): implicated via orthology, IEA based on PTPN22 (Hsa)
- ada2b (adenosine deaminase 2b): marker via orthology, IEA based on ADA2 (Hsa)
- crp5 (c-reactive protein, pentraxin-related 5): marker via orthology, IEA based on CRP (Hsa)
- ddit3 (DNA damage inducible transcript 3): marker via orthology, IEA based on DDIT3 (Hsa)
- si:ch211-241b2.5 (si:ch211-241b2.5): marker via orthology, IEA based on CD274 (Hsa), PDCD1LG2 (Hsa)
- akt1 (AKT serine/threonine kinase 1): implicated via orthology, IEA based on AKT1 (Hsa)
- ifng1r (interferon gamma related): implicated via orthology, IEA based on IFNG (Hsa)
- si:ch211-195h23.3 (si:ch211-195h23.3): marker via orthology, IEA based on GBP5 (Hsa)
- ccl35.2 (chemokine (C-C motif) ligand 35, duplicate 2): implicated via orthology, IEA based on CCL5 (Hsa) | marker via orthology, IEA based on CCL5 (Hsa)
- c3a.1 (complement C3a, tandem duplicate 1): marker via orthology, IEA based on C3 (Hsa)
- si:dkey-78a14.4 (si:dkey-78a14.4): implicated via orthology, IEA based on NAT2 (Hsa)
- c3a.3 (complement C3a, tandem duplicate 3): marker via orthology, IEA based on C3 (Hsa)
- cd209 (CD209 molecule): implicated via orthology, IEA based on CD209 (Hsa)
- c3a.6 (complement C3a, tandem duplicate 6): marker via orthology, IEA based on C3 (Hsa)
- mhc2dbb (major histocompatibility complex class II DBB gene): implicated via orthology, IEA based on HLA-DQB1 (Hsa), HLA-DRB1 (Hsa); IEA based on HLA-DPB1 (Hsa), HLA-DQB1 (Hsa), HLA-DRB1 (Hsa); IEA based on HLA-DQB1 (Hsa)
- alox5b.2 (arachidonate 5-lipoxygenase b, tandem duplicate 2): implicated via orthology, IEA based on ALOX5 (Hsa)
- foxp3b (forkhead box P3b): implicated via orthology, IEA based on FOXP3 (Hsa)
- il17a/f3 (interleukin 17a/f3): implicated via orthology, IEA based on IL17A (Hsa), IL17F (Hsa)
- itih3b.1 (inter-alpha-trypsin inhibitor heavy chain 3b, tandem duplicate 1): marker via orthology, IEA based on ITIH4 (Hsa)
- gbe1b (1,4-alpha-glucan branching enzyme 1b): implicated via orthology, IEA based on GBE1 (Hsa)
- adipoqa (adiponectin, C1Q and collagen domain containing, a): marker via orthology, IEA based on ADIPOQ (Hsa)
- tlr2 (toll-like receptor 2): implicated via orthology, IEA based on TLR2 (Hsa) | marker via orthology, IEA based on TLR2 (Hsa)
- slc11a2 (solute carrier family 11 member 2): implicated via orthology, IEA based on SLC11A1 (Hsa)
- zgc:103601 (zgc:103601): implicated via orthology, IEA based on NAT2 (Hsa)
- mhc2d8.45b1 (major histocompatibility complex class II d8.45b1): implicated via orthology, IEA based on HLA-DQB1 (Hsa), HLA-DRB1 (Hsa); IEA based on HLA-DPB1 (Hsa), HLA-DQB1 (Hsa), HLA-DRB1 (Hsa); IEA based on HLA-DQB1 (Hsa)
- nfkbiaa (nuclear factor of kappa light polypeptide gene enhancer in B-cells inhibitor, alpha a): marker via orthology, IEA based on NFKBIA (Hsa)
- chia.3 (chitinase, acidic.3): marker via orthology, IEA based on CHIT1 (Hsa)
- gbp1 (guanylate binding protein 1): marker via orthology, IEA based on GBP5 (Hsa)
- egfrb (epidermal growth factor receptor b (erythroblastic leukemia viral (v-erb-b) oncogene homolog, avian)): implicated via orthology, IEA based on EGFR (Hsa)
- cd36 (CD36 molecule (CD36 blood group)): implicated via orthology, IEA based on CD36 (Hsa)
- adipoqb (adiponectin, C1Q and collagen domain containing, b): marker via orthology, IEA based on ADIPOQ (Hsa)
- alox5a (arachidonate 5-lipoxygenase a): implicated via orthology, IEA based on ALOX5 (Hsa)
- tlr9 (toll-like receptor 9): implicated via orthology, IEA based on TLR9 (Hsa)
- ido1 (indoleamine 2,3-dioxygenase 1): marker via orthology, IEA based on IDO1 (Hsa)
- cxcl8b.3 (C-X-C motif chemokine ligand 8b, tandem duplicate 3): marker via orthology, IEA based on CXCL8 (Hsa)
- hbl1 (hexose-binding lectin 1): implicated via orthology, IEA based on MBL2 (Hsa)
- ifngr2 (interferon gamma receptor 2): implicated via orthology, IEA based on IFNGR2 (Hsa)
- alox5b.1 (arachidonate 5-lipoxygenase b, tandem duplicate 1): implicated via orthology, IEA based on ALOX5 (Hsa)
- tlr8a (toll-like receptor 8a): implicated via orthology, IEA based on TLR8 (Hsa)
- foxp3a (forkhead box P3a): implicated via orthology, IEA based on FOXP3 (Hsa)
- gzma (granzyme A): marker via orthology, IEA based on GZMA (Hsa)
- tap2t (transporter associated with antigen processing, subunit type t, teleost specific): implicated via orthology, IEA based on TAP2 (Hsa)
- mhc1lba (major histocompatibility complex class I LBA): implicated via orthology, IEA based on CD1D (Hsa)

Identifier: DOID:2957
Synonyms: Pulmonary Consumption; pulmonary consumptions; Pulmonary Phthises; Pulmonary Phthisis; pulmonary tuberculoses
Parent terms: is a tuberculosis; is a lung disease; is a Respiratory Tract Infections
